Citric Acid Cycle
Homo sapiens, SMPDB, Enrichment Map gene sets

Identifier: SMP0000057

Genes (21):
- ACO2 (aconitase 2)
- CS (citrate synthase)
- DHTKD1 (dehydrogenase E1 and transketolase domain containing 1)
- DLAT (dihydrolipoamide S-acetyltransferase)
- DLD (dihydrolipoamide dehydrogenase)
- DLST (dihydrolipoamide S-succinyltransferase)
- FH (fumarate hydratase)
- IDH3A (isocitrate dehydrogenase (NAD(+)) 3 catalytic subunit alpha)
- IDH3B (isocitrate dehydrogenase (NAD(+)) 3 non-catalytic subunit beta)
- IDH3G (isocitrate dehydrogenase (NAD(+)) 3 non-catalytic subunit gamma)
- MDH1 (malate dehydrogenase 1)
- MPC1 (mitochondrial pyruvate carrier 1)
- PC (pyruvate carboxylase)
- PDHA1 (pyruvate dehydrogenase E1 subunit alpha 1)
- PDHB (pyruvate dehydrogenase E1 subunit beta)
- SDHA (succinate dehydrogenase complex flavoprotein subunit A)
- SDHB (succinate dehydrogenase complex iron sulfur subunit B)
- SDHC (succinate dehydrogenase complex subunit C)
- SDHD (succinate dehydrogenase complex subunit D)
- SUCLG1 (succinate-CoA ligase GDP/ADP-forming subunit alpha)
- SUCLG2 (succinate-CoA ligase GDP-forming subunit beta)
